Organism: Xenopus tropicalis
Source: Gene Ontology annotations
Aspect: molecular function
Evidence codes: IBA biological aspect of ancestor

Genes annotated directly (1):
- ppcdc: enables, IBA

GO term: phosphopantothenoylcysteine decarboxylase activity
Catalysis of the reaction: N-[(R)-4-phosphonatopantothenoyl]-L-cysteinate + H+ = CO2 + pantetheine 4'-phosphate.
Identifier: GO:0004633
Parent terms: is a carboxy-lyase activity
